Gene group: Usp deubiquitinases (USP-DUB)
Species: Drosophila melanogaster
Database: FlyBase gene groups
Identifier: FBgg0000170
Parent terms: subgroup of Cysteine-type deubiquitinases (CYS-DUB); subgroup of Peptidase family c19 (C19)

Members (20):
- CYLD (Cylindromatosis)
- DUBAI (Deubiquitinating apoptotic inhibitor)
- faf (fat facets)
- not (non-stop)
- puf (puffyeye)
- scny (scrawny)
- Usp1 (Ubiquitin specific protease 1)
- Usp10 (Ubiquitin specific protease 10)
- Usp12-46 (Ubiquitin-specific protease 12/46)
- Usp14 (Ubiquitin specific protease 14)
- Usp15-31 (Ubiquitin specific protease 15/31)
- Usp16-45 (Ubiquitin specific protease 16/45)
- Usp2 (Ubiquitin specific protease 2)
- Usp20-33 (Ubiquitin specific protease 20/33)
- Usp30 (Ubiquitin specific protease 30)
- Usp32 (Ubiquitin specific protease 32)
- Usp47 (Ubiquitin specific protease 47)
- Usp5 (Ubiquitin specific protease 5)
- Usp7 (Ubiquitin-specific protease 7)
- Usp8 (Ubiquitin specific protease 8)
